Organism: Drosophila melanogaster
Source: Gene Ontology annotations
Aspect: molecular function
Evidence codes: IBA biological aspect of ancestor; IMP mutant phenotype; ISS sequence or structural similarity

Genes annotated directly (1):
- Haspin (haspin): enables, IMP PMID:32750047; ISS; IBA

GO term: histone H3T3 kinase activity
Catalysis of the reaction: histone H3-threonine (position 3) + ATP = histone H3-phosphothreonine (position 3) + ADP. This reaction is the addition of a phosphate group to the threonine residue at position 3 of histone H3.
Identifier: GO:0072354
Synonyms: histone H3-T3 kinase activity; histone kinase activity (H3-T3 specific); histone threonine kinase activity (H3-T3 specific); histone-threonine kinase activity (H3-T3 specific)
Parent terms: is a protein serine/threonine kinase activity; is a histone H3 kinase activity
